# dolichyl pyrophosphate Glc2Man9GlcNAc2 alpha-1,2-glucosyltransferase activity

Organism: Caenorhabditis elegans
Source: Gene Ontology annotations
Aspect: molecular function
Evidence codes: IBA biological aspect of ancestor; IEA electronic annotation

Catalysis of the addition of the third glucose residue to the lipid-linked oligosaccharide precursor for N-linked glycosylation; the transfer of glucose from dolichyl phosphate glucose (Dol-P-Glc) on to the lipid-linked oligosaccharide Glc(2)Man(9)GlcNAc(2)-PP-Dol.

Genes annotated directly (1):
- algn-10 (Dol-P-Glc:Glc(2)Man(9)GlcNAc(2)-PP-Dol alpha-1,2-glucosyltransferase): enables, IEA; IBA

Identifier: GO:0106073
Parent terms: is a dolichyl-phosphate-glucose-glycolipid alpha-glucosyltransferase activity
